# arrd-24

Organism: Caenorhabditis elegans
Source: WormEnrichr library PPI Hubs BioGRID 2018
Set type: interaction partners of the named gene

Genes (10):
- bra-2 (MYND-type domain-containing protein)
- chtb-1 (Chitin binding domain (ChtBD2) containing chtb-1)
- dmd-6 (DM domain-containing protein)
- K04G2.10 (uncharacterized protein)
- M03F4.6 (EB domain-containing protein)
- mig-6 (Papilin)
- swsn-1 (SANT domain-containing protein;SWI/SNF complex subunit SMARCC2;SWIRM-assoc_1 domain-containing protein)
- T21B6.3 (Apple domain-containing protein)
- Y53F4B.11 (uncharacterized protein)
- Y55F3BR.2 (BPTI/Kunitz inhibitor domain-containing protein;EB domain-containing protein)
